Organism: Rattus norvegicus
Source: miEAA, GO Annotations indirect mature

microRNAs (8):
- rno-miR-128-3p
- rno-miR-146a-5p
- rno-miR-24-3p
- rno-miR-298-5p
- rno-miR-29a-3p
- rno-miR-29b-3p
- rno-miR-29c-3p
- rno-miR-497-5p

microRNA set: SNARE complex (GO:0031201)
